Phenotype: abnormal thrombopoiesis
Species: Mus musculus
Database: Mouse Genome Informatics, Mammalian Phenotype annotations of single-gene genotypes
Description: abnormal development of the non-nucleated cells of the blood (platelets, thrombocytes) involved in blood coagulation
Identifier: MP:0000228
Parent terms: is a abnormal myelopoiesis; is a abnormal platelet morphology

Genes whose perturbation gives this phenotype (14):
- Bnip3l (BCL2/adenovirus E1B interacting protein 3-like): Bnip3l<tm1.1Gwd>/Bnip3l<tm1.1Gwd> PMID:17420462
- C1galt1 (core 1 synthase, glycoprotein-N-acetylgalactosamine 3-beta-galactosyltransferase, 1): C1galt1<ptl1>/C1galt1<ptl1> PMID:17062753
- Gata1 (GATA binding protein 1): Gata1<Plt13>/Gata1<+> PMID:16966598
- Il6st (interleukin 6 signal transducer): Il6st<tm1Wme>/Il6st<tm1Wme> PMID:9815272; Il6st<tm1Ard>/Il6st<tm1Ard> PMID:12423677
- M7321Wlst: M7321Wlst/M7321Wlst<+> PMID:21924221
- M7324Wlst: M7324Wlst/M7324Wlst<+> PMID:21924221
- M7325Wlst: M7325Wlst/M7325Wlst<+> PMID:21924221
- Myh9 (myosin, heavy polypeptide 9, non-muscle): Myh9<tm1.1Dash>/Myh9<+> PMID:23976996
- Npm1 (nucleophosmin 1): Npm1<tm1Ppp>/Npm1<+> PMID:16007073
- Pgm3 (phosphoglucomutase 3): Pgm3<mld1>/Pgm3<mld1> PMID:17548465
- Pik3c2a (phosphatidylinositol-4-phosphate 3-kinase catalytic subunit type 2 alpha): Pik3c2a<tm1Bvan>/Pik3c2a<+> PMID:26109204
- S1pr4 (sphingosine-1-phosphate receptor 4): S1pr4<tm1Lipp>/S1pr4<tm1Lipp> PMID:20686109
- Stim1 (stromal interaction molecule 1): Stim1<Sax>/Stim1<+> PMID:17965774
- Wdr1 (WD repeat domain 1): Wdr1<rede>/Wdr1<rede> PMID:17515402
